Relations of Homo sapiens UBC in curated interaction databases, through Pathway Commons (part 3 of 3)

UBC interacts with RNH1 (BioGRID) [PMID 33961781]; RPA1 (BioGRID) [PMID 24332808]; RPA2 (BioGRID) [PMID 24332808]; RPA3 (BioGRID) [PMID 24332808]; RPL12 (BioGRID) [PMID 23314748]; RPL13 (BioGRID) [PMID 26344197]; RPL17 (BioGRID) [PMID 26344197]; RPL18A (BioGRID) [PMID 26344197]; RPL22 (BioGRID) [PMID 16196087]; RPL23 (DIP) [PMID 26455799]; RPL24 (BioGRID) [PMID 26344197, 33141564]; RPL27A (BioGRID) [PMID 26344197]; RPL28 (BioGRID) [PMID 16196087, 33141564]; RPL32 (BioGRID) [PMID 26344197]; RPL34 (BioGRID) [PMID 26344197]; RPL35 (BioGRID) [PMID 26344197]; RPL35A (BioGRID) [PMID 26344197]; RPL36 (BioGRID) [PMID 26344197]; RPL37 (BioGRID) [PMID 26344197]; RPL4 (BioGRID) [PMID 26344197]; RPL6 (IntAct) [PMID 26496610]; RPL7L1 (BioGRID) [PMID 23314748]; RPL9 (BioGRID) [PMID 16196087]; RPL9P7 (BioGRID) [PMID 16196087]; RPL9P8 (BioGRID) [PMID 16196087].
UBC interacts with RPLP0 (BioGRID) [PMID 16196087]; RPLP2 (BioGRID) [PMID 16196087, 22939629, 26344197]; RPN1 (BioGRID) [PMID 26912900]; RPS11 (BioGRID) [PMID 16196087]; RPS12 (BioGRID) [PMID 16196087]; RPS14 (BioGRID) [PMID 26344197]; RPS15A (BioGRID) [PMID 26344197, 33141564]; RPS19 (BioGRID) [PMID 26344197]; RPS2 (BioGRID) [PMID 26344197]; RPS20 (BioGRID) [PMID 16196087, 26344197]; RPS21 (BioGRID) [PMID 22939629]; RPS25 (BioGRID) [PMID 26344197]; RPS27A (BioGRID) [PMID 26344197, 28292943, 35271311]; RPS3 (BioGRID) [PMID 22939629, 28190767]; RPS4X (BioGRID) [PMID 26344197]; RPS5 (BioGRID) [PMID 26344197]; RPS7 (BioGRID) [PMID 26344197]; RPS8 (BioGRID) [PMID 16196087, 26344197]; RPS9 (BioGRID) [PMID 33141564]; RRM2B (IntAct/DIP) [PMID 19015526]; RSPH1 (IntAct) [PMID 35914814]; RSRC1 (BioGRID) [PMID 35271311]; RTKN2 (IntAct) [PMID 20360068]; RTL8B (BioGRID) [PMID 28190767]; RTL8C (BioGRID) [PMID 28190767].
UBC interacts with RTN3 (HPRD) [PMID 12682062]; RTTN (BioGRID) [PMID 23314748]; RUFY1 (BioGRID) [PMID 36282215]; RUVBL1 (BioGRID) [PMID 16196087]; RUVBL2 (BioGRID) [PMID 16196087]; RYBP (IntAct/BioGRID) [PMID 17070805, 29320735]; RYK (BioGRID) [PMID 21875946]; S100A16 (BioGRID) [PMID 22939629]; SART3 (BioGRID) [PMID 24984263]; SBF2 (BioGRID) [PMID 23314748]; SCD (BioGRID) [PMID 28190767]; SDC4 (BioGRID) [PMID 28190767]; SDCBP (BioGRID) [PMID 16196087, 28190767]; SDF2 (BioGRID) [PMID 28190767]; SDHA (BioGRID) [PMID 16196087]; SDK1 (BioGRID) [PMID 23314748]; SEC23B (BioGRID) [PMID 33753724]; SEC31A (BioGRID) [PMID 27716508]; SEC61A1 (BioGRID) [PMID 16196087]; SEC61B (BioGRID) [PMID 34079125]; SEM1 (IntAct/BioGRID) [PMID 24811749, 34272906, 35358511]; SEMA3F (BioGRID) [PMID 23314748]; SENP2 (BioGRID) [PMID 29969578]; SENP3 (IntAct) [PMID 19680224]; SEPTIN1 (BioGRID) [PMID 23314748].
UBC interacts with SEPTIN4 (BioGRID) [PMID 28224479]; SEPTIN7P2 (BioGRID) [PMID 23314748]; SERPINH1 (BioGRID) [PMID 35831314]; SETX (IntAct/BioGRID) [PMID 24244371]; SFPQ (BioGRID/HPRD) [PMID 16169070, 16196087, 23314748]; SGK1 (BioGRID) [PMID 23314748]; SGPP1 (BioGRID) [PMID 28190767]; SGTA (BioGRID) [PMID 16196087]; SH3D19 (IntAct) [PMID 20360068, 26496610]; SH3KBP1 (IntAct/BioGRID/HPRD) [PMID 12218189, 17244534, 18680311, 19111555, 20360068, 24039852 and 1 more]; SH3RF1 (IntAct) [PMID 20696164]; SH3RF3 (IntAct) [PMID 20696164]; SHANK1 (BioGRID) [PMID 30021884]; SHARPIN (IntAct/DIP/BioGRID) [PMID 21455181, 22158122, 28190767, 29694895, 35170849]; SHCBP1 (IntAct) [PMID 20360068, 26496610]; SIX2 (IntAct) [PMID 30894749]; SKI (IntAct/DIP) [PMID 23610558]; SKP1 (BioGRID) [PMID 16196087, 17550899]; SKP2 (HPRD) [PMID 15070733]; SLC11A2 (IntAct/DIP) [PMID 19706893]; SLC13A2 (BioGRID) [PMID 28514442]; SLC25A13 (BioGRID) [PMID 16196087]; SLC27A2 (BioGRID) [PMID 28190767]; SLC2A4 (HPRD) [PMID 16396496]; SLC36A1 (IntAct) [PMID 25561175].
UBC interacts with SLC38A1 (IntAct) [PMID 25561175]; SLC38A5 (BioGRID) [PMID 28190767]; SLC40A1 (IntAct) [PMID 17541408]; SLC43A3 (BioGRID) [PMID 33961781]; SLC5A6 (BioGRID) [PMID 28190767]; SLFN11 (BioGRID) [PMID 33863777]; SLIT2 (BioGRID) [PMID 23314748]; SLU7 (BioGRID) [PMID 30021884]; SLX4 (BioGRID) [PMID 24794496]; SMAD1 (BioGRID/HPRD) [PMID 11438941, 15761153]; SMAD2 (IntAct/BioGRID) [PMID 15231748, 15761153, 22045334]; SMAD3 (IntAct) [PMID 22045334]; SMAD4 (IntAct/BioGRID/HPRD) [PMID 15761153, 22045334]; SMAD6 (IntAct/DIP) [PMID 23610558]; SMAD7 (IntAct/DIP) [PMID 16601693, 23610558]; SMARCAL1 (BioGRID) [PMID 24981860]; SMC1A (BioGRID) [PMID 31010829]; SMC3 (BioGRID) [PMID 31010829]; SMKR1 (BioGRID) [PMID 30021884]; SMO (IntAct) [PMID 22253573]; SMURF1 (BioGRID/HPRD) [PMID 15761153, 23184937, 25723849, 28881580, 31628949]; SMURF2 (IntAct/DIP/BioGRID/HPRD) [PMID 14755250, 19343052, 23644597, 23973329, 25438670, 25723849 and 3 more]; SMYD4 (BioGRID) [PMID 28190767]; SMYD5 (BioGRID) [PMID 33961781]; SNAI1 (IntAct/DIP/BioGRID) [PMID 20385133, 23644467, 29331416].
UBC interacts with SNCA (IntAct/BioGRID/HPRD) [PMID 11603807, 19651786, 21358815, 36497031]; SNCAIP (HPRD) [PMID 15105460]; SNRNP25 (BioGRID) [PMID 23314748]; SNRNP40 (BioGRID) [PMID 37689310]; SNRPA (BioGRID) [PMID 19373254]; SNTB2 (BioGRID) [PMID 23314748]; SNTG1 (BioGRID) [PMID 23314748]; SNX27 (BioGRID) [PMID 34315543]; SNX9 (IntAct) [PMID 20491914]; SOCS2 (BioGRID) [PMID 34819832]; SOCS5 (BioGRID) [PMID 23314748]; SOD1 (BioGRID) [PMID 15198682]; SP1 (IntAct/DIP) [PMID 21555589]; SPAG1 (BioGRID) [PMID 23314748]; SPART (BioGRID) [PMID 16196087]; SPDYA (IntAct) [PMID 19622356]; SPECC1L (BioGRID) [PMID 23314748]; SPIN2A (BioGRID) [PMID 33961781]; SPOCK2 (BioGRID) [PMID 30021884]; SPOP (IntAct/BioGRID) [PMID 24656772, 32905556]; SPRTN (BioGRID) [PMID 22681887, 22894931, 23042605, 23042607, 33567341]; SPRYD7 (BioGRID) [PMID 16196087]; SPTBN1 (IntAct) [PMID 26496610]; SQSTM1 (IntAct/DIP/BioGRID/HPRD) [PMID 8702753, 12857745, 15176995, 15340068, 16007098, 16691492 and 45 more]; SRC (IntAct) [PMID 17936276].
UBC interacts with SREBF1 (IntAct/DIP) [PMID 24139988]; SRGAP2 (BioGRID) [PMID 30021884]; SRPRB (BioGRID) [PMID 28190767]; SRSF1 (IntAct/BioGRID) [PMID 16196087, 19116412]; SSB (BioGRID) [PMID 16196087]; ST8SIA3 (BioGRID) [PMID 28514442, 33961781]; STAG1 (BioGRID) [PMID 31010829]; STAG2 (BioGRID) [PMID 31010829]; STAM (IntAct/BioGRID) [PMID 12750381, 16771824, 17078930, 19111546, 19278655, 20150893 and 8 more]; STAM2 (IntAct/BioGRID) [PMID 12750381, 18626516, 20504764, 21121635, 22841719, 26601948 and 4 more]; STAMBP (IntAct/DIP/BioGRID) [PMID 16431367, 19373254, 20622874, 23201676, 23562397, 24151880 and 8 more]; STAMBPL1 (BioGRID) [PMID 18758443, 32636467]; STING1 (IntAct/DIP) [PMID 19433799]; STIP1 (IntAct/DIP) [PMID 20534503]; STK17B (BioGRID) [PMID 33961781]; STOM (BioGRID) [PMID 16196087]; STOML2 (BioGRID) [PMID 16196087]; STUB1 (IntAct/DIP/BioGRID/HPRD) [PMID 11146632, 14612456, 16307917, 18042044, 18292230, 21358815 and 1 more]; STX3 (BioGRID) [PMID 33288783]; STX4 (BioGRID) [PMID 34079125]; STX7 (BioGRID) [PMID 34079125]; SUB1 (BioGRID) [PMID 35271311]; SUMO1 (BioGRID) [PMID 24637324]; SUMO2 (IntAct/DIP/BioGRID) [PMID 24637324, 26950370]; SUMO3 (IntAct/DIP/BioGRID) [PMID 21857666, 24637324].
UBC interacts with SUN5 (BioGRID) [PMID 23314748]; SYK (HPRD) [PMID 11046148]; SYNCRIP (BioGRID) [PMID 16196087]; SYNE1 (BioGRID) [PMID 23314748, 27182664]; SYNE2 (BioGRID) [PMID 23314748, 27182664]; SYNJ2 (IntAct) [PMID 20360068]; SYVN1 (DIP) [PMID 26551274]; TAB1 (IntAct/BioGRID) [PMID 16845370, 28190767]; TAB2 (IntAct/DIP/BioGRID) [PMID 15327770, 19373254, 19927120, 19935683, 21811235, 22158122 and 10 more]; TAB3 (IntAct/DIP/BioGRID) [PMID 15327770, 19927120, 22158122, 25642820, 27009840, 28190767 and 1 more]; TAC3 (BioGRID) [PMID 23314748]; TAPBP (BioGRID) [PMID 28190767]; TARDBP (IntAct/DIP) [PMID 21666678]; TAX1BP1 (IntAct/BioGRID) [PMID 18239685, 19285159, 26451915, 28190767, 29398621, 29940186 and 2 more]; TBC1D15 (BioGRID) [PMID 16196087, 28190767]; TBC1D4 (BioGRID) [PMID 30021884]; TBC1D5 (BioGRID) [PMID 28190767]; TBK1 (IntAct) [PMID 18636086]; TBX21 (BioGRID) [PMID 24845384]; TBXAS1 (BioGRID) [PMID 23314748]; TCAF1 (BioGRID) [PMID 16196087, 28190767, 35271311]; TCEAL1 (BioGRID) [PMID 28190767]; TCHH (BioGRID) [PMID 23314748]; TCOF1 (BioGRID) [PMID 28190767]; TCP1 (BioGRID) [PMID 27182664].
UBC interacts with TCP10L3 (BioGRID) [PMID 23314748]; TDRD3 (BioGRID) [PMID 31699778, 34329467]; TELO2 (IntAct/DIP) [PMID 23263282]; TGFBR1 (BioGRID/HPRD) [PMID 15761153]; TGM2 (IntAct) [PMID 19183553]; THG1L (BioGRID) [PMID 23314748]; TIAM1 (BioGRID) [PMID 23314748]; TIFA (IntAct/DIP/BioGRID) [PMID 26068852, 36098982]; TIFAB (IntAct) [PMID 32101751]; TIMM50 (BioGRID) [PMID 16196087]; TMEM120A (BioGRID) [PMID 28190767]; TMEM132A (BioGRID) [PMID 23314748]; TMEM141 (BioGRID) [PMID 33961781]; TMEM160 (BioGRID) [PMID 23314748]; TMEM201 (BioGRID) [PMID 28190767]; TMEM223 (BioGRID) [PMID 28190767]; TMEM263 (IntAct) [PMID 26496610]; TMEM39B (BioGRID) [PMID 16196087]; TMT1A (BioGRID) [PMID 34079125]; TNF (DIP/BioGRID) [PMID 20005846, 24980434, 26649818, 27307491, 27545878]; TNFAIP1 (IntAct) [PMID 26496610]; TNFAIP3 (IntAct/DIP/BioGRID) [PMID 14748687, 15334086, 17961127, 18029035, 19285159, 19373254 and 9 more]; TNFAIP6 (BioGRID) [PMID 23314748]; TNFRSF1A (BioGRID) [PMID 27552911]; TNIP1 (BioGRID) [PMID 18212736, 19285159, 23032186, 28190767, 28319114, 33182596 and 1 more].
UBC interacts with TNIP2 (IntAct/BioGRID) [PMID 18212736, 19285159, 19373254, 19763089, 27916521]; TNIP3 (BioGRID) [PMID 18212736]; TNK2 (BioGRID) [PMID 34329467]; TNRC6A (BioGRID) [PMID 16196087, 23314748]; TNRC6B (BioGRID) [PMID 16196087]; TNRC6C (BioGRID) [PMID 31699778]; TOLLIP (BioGRID) [PMID 12628920, 19285159, 23314748, 23880770, 25042851, 28190767]; TOM1 (BIND/IntAct/DIP/BioGRID) [PMID 15047686, 16196087, 16199040, 17550899, 20150893, 23314748 and 4 more]; TOM1L1 (IntAct/BioGRID) [PMID 15047686, 20150893]; TOM1L2 (BioGRID) [PMID 23314748, 28190767, 31699778]; TOMM20 (IntAct/DIP/BioGRID) [PMID 24896179, 28943312]; TOP2A (IntAct/DIP/BioGRID) [PMID 15965487, 35271311]; TOP3B (IntAct) [PMID 26496610]; TOPBP1 (IntAct) [PMID 18923429]; TOPORS (BioGRID) [PMID 15247280]; TOR1AIP2 (BioGRID) [PMID 28190767]; TP53 (IntAct/DIP/BioGRID/HPRD) [PMID 12421820, 12640129, 17139261, 17159902, 17170702, 17268548 and 30 more]; TP53BP1 (BioGRID) [PMID 25607646]; TP63 (IntAct/DIP) [PMID 16908849, 17592138]; TP73 (IntAct/DIP) [PMID 15678106, 17592138, 20615966, 25774835]; TPI1 (BioGRID) [PMID 22939629]; TRABD (BioGRID) [PMID 16196087]; TRAF1 (BioGRID) [PMID 25996949]; TRAF2 (IntAct/DIP/BioGRID) [PMID 15327770, 20577214, 22184250]; TRAF3 (IntAct/DIP) [PMID 23334419].
UBC interacts with TRAF3IP2 (BioGRID) [PMID 19825828]; TRAF5 (BioGRID) [PMID 29176576]; TRAF6 (IntAct/DIP/BioGRID/HPRD) [PMID 15125833, 15327770, 17703191, 18239685, 19091944, 19465916 and 11 more]; TRAFD1 (BioGRID) [PMID 16196087, 23314748]; TRAM1 (BioGRID) [PMID 28190767]; TRAP1 (BioGRID) [PMID 16196087, 27182664]; TRIM17 (BioGRID) [PMID 22493164]; TRIM2 (IntAct) [PMID 27107014]; TRIM21 (BioGRID) [PMID 23455675]; TRIM23 (BioGRID) [PMID 28681414]; TRIM25 (BioGRID) [PMID 27425606]; TRIM26 (BioGRID) [PMID 16196087]; TRIM27 (IntAct/BioGRID) [PMID 16196087, 26496610]; TRIM28 (IntAct/BioGRID) [PMID 16196087, 20864041, 31028095, 32068487]; TRIM31 (BioGRID) [PMID 34650049]; TRIM32 (BioGRID) [PMID 23408431, 28190767]; TRIM36 (BioGRID) [PMID 19232519]; TRIM37 (HPRD) [PMID 15885686]; TRIM39 (IntAct/BioGRID) [PMID 22493164, 27107014]; TRIM44 (BioGRID) [PMID 34382902]; TRIM5 (BioGRID) [PMID 21512573]; TRIM59 (BioGRID) [PMID 30585270]; TRIM67 (BioGRID) [PMID 36215168]; TRIP12 (BioGRID) [PMID 19028681, 27182664, 29499138]; TRIP4 (BioGRID) [PMID 28190767].
UBC interacts with TRO (BioGRID) [PMID 16196087]; TSC22D3 (BioGRID) [PMID 16196087]; TSG101 (IntAct/BioGRID/HPRD) [PMID 11916981, 12006492, 15053872, 19542561, 26456826, 26496610 and 2 more]; TTC28 (BioGRID) [PMID 23314748]; TTC3 (BioGRID) [PMID 19285159]; TTC36 (BioGRID) [PMID 23314748]; TTF2 (BioGRID) [PMID 28190767]; TTI1 (IntAct/DIP) [PMID 23263282]; TUBA1A (BioGRID) [PMID 22565157]; TUBA1B (BioGRID) [PMID 35831314]; TUBA3C (BioGRID) [PMID 23314748]; TUBA3D (BioGRID) [PMID 23314748]; TUBG1 (BioGRID) [PMID 33141564]; TUBGCP2 (BioGRID) [PMID 23314748]; TUBGCP5 (BioGRID) [PMID 16196087]; TUFM (BioGRID) [PMID 16196087]; TXNIP (BioGRID) [PMID 31669268]; TXNL1 (BioGRID) [PMID 16196087, 33141564]; TXNRD1 (BioGRID) [PMID 33141564]; UBA1 (IntAct/DIP/BioGRID) [PMID 17550899, 17597759, 17980597, 20705607, 20864041, 21209336 and 8 more]; UBA2 (BioGRID) [PMID 10217437, 28267209]; UBA52 (BIND/BioGRID) [PMID 15053872, 35271311]; UBA6 (IntAct/DIP/BioGRID) [PMID 17550899, 17597759, 22427669, 23003343, 27182664]; UBAC1 (IntAct/BioGRID) [PMID 28190767, 31494268, 32296183]; UBAC2 (BioGRID) [PMID 22119785, 23760507, 28190767, 31699778].
UBC interacts with UBAP1 (BioGRID) [PMID 19285159, 21757351, 26456826, 28190767]; UBASH3A (IntAct/BioGRID/HPRD) [PMID 15159412, 16429130, 17599067, 28607106]; UBASH3B (IntAct/BioGRID/HPRD) [PMID 15159412, 16429130, 17599067, 19380743, 24189400, 28190767 and 1 more]; UBB (IntAct/BioGRID) [PMID 11988742, 12750381, 20150893, 26161729, 27049943, 33961781 and 1 more]; UBE2A (DIP/BioGRID) [PMID 12640129, 22939629, 25582440, 27182664, 34642328]; UBE2B (IntAct/DIP/BioGRID) [PMID 10388568, 17550899, 21422291, 22939629, 25582440, 27182664]; UBE2C (IntAct/DIP/BioGRID) [PMID 16196087, 18264111, 27182664, 34642328]; UBE2D1 (IntAct/DIP/BioGRID) [PMID 21095585, 21857666, 21952639, 22842904, 29667579, 30884854 and 1 more]; UBE2D2 (IntAct/DIP/BioGRID/HPRD) [PMID 14612456, 18264111, 20152160, 20705607, 22325355, 22496338 and 9 more]; UBE2D3 (IntAct/DIP/BioGRID) [PMID 16196087, 16543155, 17170710, 20133640, 21900206, 24403071 and 7 more]; UBE2D4 (BioGRID) [PMID 27182664, 30884854]; UBE2E1 (BioGRID) [PMID 34642328]; UBE2E2 (BioGRID) [PMID 27182664]; UBE2E3 (BioGRID) [PMID 22496338, 34642328]; UBE2G1 (BioGRID) [PMID 27182664, 34642328, 35271311]; UBE2G2 (IntAct/BioGRID) [PMID 16214370, 17310145, 19223579, 21098018, 27182664, 32296183]; UBE2H (BioGRID) [PMID 27182664]; UBE2I (BioGRID) [PMID 34133714]; UBE2J1 (BioGRID) [PMID 27182664, 31518855]; UBE2J2 (BioGRID) [PMID 22496338]; UBE2K (IntAct/DIP/BioGRID) [PMID 9857030, 11916981, 16007098, 16868077, 18264111, 20826778 and 13 more]; UBE2L3 (IntAct/DIP/BioGRID) [PMID 12612082, 17550899, 18264111, 21532592, 24856362, 25026213 and 2 more]; UBE2L6 (IntAct/DIP) [PMID 18264111]; UBE2M (IntAct) [PMID 24949976]; UBE2N (DIP/BioGRID/HPRD) [PMID 11504715, 12569095, 12847084, 14517261, 16129784, 16196087 and 15 more].
UBC interacts with UBE2O (BioGRID) [PMID 17550899, 27182664, 30017913, 33961781, 34642328, 35271311 and 1 more]; UBE2Q1 (BioGRID) [PMID 27182664, 30017913, 34642328]; UBE2Q2 (BioGRID) [PMID 30017913]; UBE2R2 (BioGRID) [PMID 21900206, 27044868, 27182664, 34642328, 34942047]; UBE2S (BioGRID) [PMID 20622874, 21376237, 25306918, 27182664, 28943312, 30017913 and 5 more]; UBE2T (BioGRID) [PMID 16196087, 17550899, 27182664, 34642328]; UBE2V1 (DIP/BioGRID) [PMID 12834344, 22367539, 33576509, 34642328]; UBE2V2 (BioGRID) [PMID 11504715, 12569095, 12834344, 16518696, 27182664, 29667579]; UBE2Z (BioGRID) [PMID 27182664]; UBE3A (IntAct/DIP/BioGRID) [PMID 9575161, 21532592, 23439649, 27182664, 28190767, 28924046 and 1 more]; UBE3C (BioGRID) [PMID 14517261, 16601690, 25723849, 25752577, 26389696, 30503554]; UBFD1 (BioGRID) [PMID 19285159]; UBL4A (BioGRID) [PMID 16196087, 23246001]; UBL7 (IntAct/BioGRID) [PMID 16731964, 19285159, 28190767, 30659753, 31699778]; UBQLN1 (IntAct/DIP/BioGRID) [PMID 15004330, 15147878, 16007098, 16196087, 19798103, 22428841 and 10 more]; UBQLN2 (IntAct/DIP/BioGRID) [PMID 17687326, 26075709, 27477512, 28286874, 29526694, 30982635 and 4 more]; UBQLN4 (BioGRID) [PMID 20940304, 29666234, 31699778]; UBR1 (BioGRID) [PMID 17550899]; UBR2 (BioGRID) [PMID 16196087]; UBR4 (BioGRID) [PMID 16196087, 17550899, 23314748]; UBR5 (BioGRID) [PMID 17897937, 28190767]; UBTD2 (BioGRID) [PMID 20440844, 25207809]; UBXN1 (BioGRID) [PMID 15362974, 18775313, 19285159, 20351172, 21135095, 28190767 and 3 more]; UBXN6 (BioGRID) [PMID 27753622]; UBXN7 (IntAct/DIP/BioGRID) [PMID 18775313, 22466964, 24076655, 31699778].
UBC interacts with UCHL1 (IntAct/DIP/BioGRID/HPRD) [PMID 2532544, 9521656, 16169070, 19154770, 20439756, 20622874 and 17 more]; UCHL3 (BioGRID) [PMID 9521656, 9790970, 10518943, 14673145, 15531586, 18601651 and 20 more]; UCHL5 (BioGRID) [PMID 16196087, 22284438, 25702870, 27066941, 28190767, 28338014 and 7 more]; UCK2 (BioGRID) [PMID 16196087]; UEVLD (BioGRID) [PMID 23314748]; UFC1 (BioGRID) [PMID 22939629]; UFD1 (IntAct/BioGRID) [PMID 16004872, 17550899, 18775313, 23314748, 28190767, 34642328]; UFM1 (BioGRID) [PMID 22939629]; UGP2 (BioGRID) [PMID 27182664]; UHRF1 (BioGRID) [PMID 34581668]; UHRF2 (IntAct) [PMID 21952639]; UIMC1 (IntAct/DIP/BioGRID) [PMID 17311814, 17525341, 19015238, 19261749, 19305427, 19536136 and 17 more]; ULK1 (IntAct/DIP/BioGRID) [PMID 17389358, 23524951, 31123703]; UNC119 (DIP) [PMID 26455799]; UNC119B (DIP) [PMID 26455799]; UNC79 (BioGRID) [PMID 23314748]; UNC93B3 (BioGRID) [PMID 23314748]; UNK (BioGRID) [PMID 22939629]; UPP1 (BioGRID) [PMID 27182664]; UQCRC1 (BioGRID) [PMID 16196087]; USP1 (BioGRID/HPRD) [PMID 15694335, 19075014, 22195557, 30456385, 30576655]; USP10 (BioGRID) [PMID 19398555, 23287719, 29576527, 33141564, 34129829]; USP11 (BioGRID) [PMID 22195557, 28190767, 29576527, 33141564, 33567341]; USP12 (BioGRID) [PMID 19075014]; USP13 (IntAct/BioGRID) [PMID 22216260, 23314748, 28190767, 29567855, 29576527, 30659753 and 3 more].
UBC interacts with USP14 (BioGRID) [PMID 23287719, 23801757, 27066941, 28190767, 29576527, 33141564 and 2 more]; USP15 (IntAct/DIP/BioGRID) [PMID 16005295, 19373254, 20622874, 21209336, 22626734, 24850914 and 11 more]; USP16 (BioGRID) [PMID 15171253, 17512543, 22195557, 23287719, 28190767, 29576527 and 3 more]; USP17L2 (BioGRID) [PMID 34129829]; USP18 (IntAct/DIP) [PMID 25307056]; USP19 (BioGRID) [PMID 24356957, 28190767, 29576527, 33141564, 35613680]; USP2 (IntAct/BioGRID) [PMID 16196087, 16905103, 19373254, 20516210, 20622874, 20940148 and 16 more]; USP20 (BioGRID) [PMID 29576527, 31278784]; USP21 (IntAct/DIP/BioGRID) [PMID 20622874, 21399617, 22195557, 22298430, 22626734, 23201676 and 6 more]; USP22 (BioGRID) [PMID 29576527]; USP24 (BioGRID) [PMID 28190767, 29576527, 33141564, 34642328, 36114200]; USP25 (BioGRID) [PMID 18538659, 22195557, 23314748, 28190767, 28327663, 28538147 and 5 more]; USP27X (BioGRID) [PMID 27013495, 29576527]; USP28 (BioGRID) [PMID 22626734, 25359778, 26268556, 29131570, 29576527, 30926242 and 3 more]; USP3 (BioGRID) [PMID 10480896, 17980597, 28190767, 29576527, 33141564, 34642328 and 1 more]; USP30 (IntAct/DIP/BioGRID) [PMID 24896179, 25527291, 25621951, 28945247, 29576527, 32484330 and 1 more]; USP31 (BioGRID) [PMID 29576527]; USP32 (BioGRID) [PMID 28190767, 29576527]; USP33 (BioGRID) [PMID 24377933, 29576527]; USP34 (BioGRID) [PMID 29576527, 35588869]; USP35 (BioGRID) [PMID 29576527]; USP36 (BioGRID) [PMID 29576527, 33141564]; USP37 (BioGRID) [PMID 23287719, 24324262, 28327663, 29576527, 31699778]; USP38 (BioGRID) [PMID 29576527]; USP4 (BioGRID) [PMID 16196087, 20595234, 22195557, 25404403, 29576527, 30150323 and 2 more].
UBC interacts with USP40 (BioGRID) [PMID 28190767, 29576527]; USP42 (BioGRID) [PMID 29576527]; USP45 (BioGRID) [PMID 29576527]; USP46 (BioGRID) [PMID 22043315, 29576527]; USP47 (BioGRID) [PMID 29576527, 33141564]; USP48 (BioGRID) [PMID 23287719, 29576527, 33141564, 33903120]; USP5 (IntAct/DIP/BioGRID) [PMID 8841133, 16007098, 16564012, 17550899, 17692280, 17980597 and 28 more]; USP53 (BioGRID) [PMID 29576527]; USP54 (BioGRID) [PMID 29576527]; USP6 (BioGRID) [PMID 29576527]; USP7 (IntAct/DIP/BioGRID) [PMID 14506283, 17651432, 20622874, 22056774, 22195557, 23287719 and 14 more]; USP8 (IntAct/DIP/BioGRID) [PMID 17711858, 21209336, 22056774, 22195557, 23287719, 25485838 and 6 more]; USP9X (IntAct/DIP/BioGRID) [PMID 20023629, 22939629, 23287719, 29576527, 30914461, 33141564 and 2 more]; USP9Y (BioGRID) [PMID 23287719]; VAMP2 (IntAct/BioGRID) [PMID 22118466, 22939629]; VAMP3 (IntAct) [PMID 22118466]; VAPB (BioGRID) [PMID 24885147]; VAV3 (BioGRID) [PMID 32203420]; VCAM1 (BioGRID) [PMID 19738201]; VCL (BIND) [PMID 15163412]; VCP (IntAct/DIP/BioGRID) [PMID 11483959, 16196087, 16822850, 17550899, 18775313, 22466964 and 9 more]; VCPIP1 (IntAct/BioGRID) [PMID 18775313, 23500464, 23827681, 29576527]; VCPKMT (BioGRID) [PMID 23349634]; VDAC1 (BioGRID) [PMID 16196087, 22939629]; VDAC2 (BioGRID) [PMID 22939629].
UBC interacts with VDAC3 (BioGRID) [PMID 16196087, 22939629, 33141564]; VHL (BioGRID) [PMID 10421634, 23387829]; VIRMA (BioGRID) [PMID 29507755]; VPS26A (BioGRID) [PMID 27182664]; VPS28 (IntAct/BioGRID/HPRD) [PMID 11916981, 28190767]; VPS36 (IntAct/DIP/BioGRID) [PMID 16973552, 17057716]; VPS37A (BioGRID) [PMID 28190767]; VPS37C (IntAct/BioGRID) [PMID 23314748, 26496610]; VPS50 (BioGRID) [PMID 28190767]; WAC (BioGRID) [PMID 34642328]; WAPL (BioGRID) [PMID 31010829]; WARS1 (BioGRID) [PMID 28190767]; WBP2 (BioGRID) [PMID 27578003]; WDR26 (BioGRID) [PMID 16196087]; WDR33 (BioGRID) [PMID 28190767]; WDR48 (BioGRID) [PMID 26388029, 30576655]; WDR5 (BioGRID) [PMID 16196087, 32076268]; WDR77 (BioGRID) [PMID 16196087]; WDR81 (BioGRID) [PMID 28404643]; WFDC8 (BioGRID) [PMID 23314748]; WRN (IntAct) [PMID 18588880]; WRNIP1 (BioGRID) [PMID 17550899, 23314748, 25872870, 27062441, 28190767]; WTAP (IntAct/BioGRID) [PMID 29507755]; WWOX (HPRD) [PMID 16288044]; WWP1 (IntAct/BioGRID) [PMID 19343052, 25723849, 28461335].
UBC interacts with WWP2 (IntAct/BioGRID) [PMID 19343052, 22496338, 23644597, 23938591, 25723849]; XIAP (IntAct/DIP/BioGRID/HPRD) [PMID 15218035, 17318174, 18931663, 19273858, 22194841, 23259674]; XPA (IntAct/DIP) [PMID 20304803]; XPC (BioGRID) [PMID 17550899]; XPNPEP1 (BioGRID) [PMID 23314748]; XPO5 (BioGRID) [PMID 16196087]; XRCC5 (IntAct/DIP/BioGRID) [PMID 22266820, 26774286]; XRCC6 (BioGRID) [PMID 26774286]; YAF2 (IntAct/BioGRID) [PMID 30659753]; YARS2 (BioGRID) [PMID 28190767]; YBX1 (IntAct) [PMID 16797541]; YIPF5 (BioGRID) [PMID 28190767]; YOD1 (IntAct/BioGRID) [PMID 19818707, 23827681, 27066941, 27753622, 32296183]; YWHAB (IntAct/DIP/BioGRID/HPRD) [PMID 15324660, 26455799]; YWHAG (IntAct/DIP/BioGRID/HPRD) [PMID 15324660, 26455799]; YWHAH (DIP) [PMID 26455799]; YWHAQ (DIP/BioGRID) [PMID 26455799, 27182664]; YWHAZ (IntAct/DIP/BioGRID/HPRD) [PMID 15324660, 26455799, 29530978]; ZBTB1 (BioGRID) [PMID 24657165]; ZC3H12A (BioGRID) [PMID 21115689, 24270572]; ZCWPW2 (BioGRID) [PMID 23314748]; ZFAND2B (BioGRID) [PMID 26337389, 28190767, 31699778]; ZFAND3 (BioGRID) [PMID 19285159]; ZFAND5 (IntAct/BioGRID) [PMID 16424905, 21923101, 30254168]; ZFAND6 (BioGRID) [PMID 19285159, 23314748, 28190767, 31494268].
UBC interacts with ZFP36L2 (BioGRID) [PMID 29449217]; ZFPL1 (BioGRID) [PMID 34079125]; ZFYVE16 (BioGRID) [PMID 34761192]; ZFYVE19 (BioGRID) [PMID 22939629]; ZFYVE9 (BioGRID) [PMID 23222715]; ZHX1 (BioGRID) [PMID 23314748]; ZNF148 (BioGRID) [PMID 23314748]; ZNF213 (BioGRID) [PMID 23314748]; ZNF451 (BioGRID) [PMID 18656483, 28190767]; ZNF488 (BioGRID) [PMID 33141564]; ZNF705G (BioGRID) [PMID 23314748]; ZNF716 (BioGRID) [PMID 23314748]; ZNF792 (BioGRID) [PMID 23314748]; ZNHIT1 (IntAct) [PMID 17380123]; ZNRD2 (BioGRID) [PMID 22939629, 34642328]; ZNRF1 (BioGRID) [PMID 22797923, 29626159]; ZNRF2 (BioGRID) [PMID 22797923]; ZNRF4 (BioGRID) [PMID 28514442, 33961781]; ZRANB1 (IntAct/BioGRID) [PMID 18281465, 19373254, 20622874, 22157957, 23827681, 25527291 and 4 more]; ZRANB2 (BioGRID) [PMID 22939629]; ZRANB3 (IntAct/BioGRID) [PMID 22759634, 32009145]; ZSCAN18 (BioGRID) [PMID 22939629]; ZUP1 (BioGRID) [PMID 29476094, 29563501, 29576527, 29576528].